GO term: aerobic electron transport chain
Species: Aspergillus nidulans FGSC A4
Database: Gene Ontology annotations
Description: A process in which a series of electron carriers operate together to transfer electrons from donors such as NADH and FADH2 to oxygen to generate a transmembrane electrochemical gradient.
Identifier: GO:0019646
Parent terms: is a aerobic respiration; is a respiratory electron transport chain; part of oxidative phosphorylation
Child terms with annotated genes: mitochondrial electron transport, NADH to ubiquinone (14); mitochondrial electron transport, succinate to ubiquinone (4); mitochondrial electron transport, ubiquinol to cytochrome c (9); mitochondrial electron transport, cytochrome c to oxygen (9)
Aspect: biological process
Evidence codes: IBA biological aspect of ancestor; IEA electronic annotation

Genes annotated directly (2):
- ANIA_07500 (NADH-ubiquinone reductase (H(+)-translocating) ndeA): involved in, IBA
- ANID_20012 (cytochrome c oxidase subunit 3): involved in, IEA

Further genes annotated to more specific terms (34):
- ANIA_10585 (cytochrome c oxidase subunit VIa)
- ANID_20002 (NADH-ubiquinone oxidoreductase subunit 2)
- ANID_20007 (NADH-ubiquinone oxidoreductase subunit 1)
- cycA
- ANIA_03922 (cytochrome b-c1 complex subunit 9)
- ANIA_02316 (cytochrome c oxidase subunit V)
- rip1 (ubiquinol--cytochrome-c reductase catalytic subunit RIP1)
- ANIA_05670 (uncharacterized protein)
- ANIA_02414 (protein ndiD)
- lbsA
- ANID_20000 (NADH-ubiquinone oxidoreductase subunit 4L)
- ANID_20018 (NADH-ubiquinone oxidoreductase subunit 3)
- ANIA_00357 (ubiquinol--cytochrome-c reductase catalytic subunit CYT1)
- ANIA_01063 (coiled-coil-helix-coiled-coil-helix domain-containing protein)
- ANIA_11347 (cytochrome c oxidase subunit VIIa)
- ANIA_08118 (cytochrome c oxidase subunit VI)
- cox5b (cytochrome c oxidase subunit IV)
- ANID_20001 (NADH-ubiquinone oxidoreductase subunit 5)
- ANIA_04388 (ubiquinol--cytochrome-c reductase subunit 7)
- ANIA_04164 (succinate dehydrogenase assembly factor SDH5)
- ANID_20019 (cytochrome c oxidase subunit 2)
- ANIA_06077 (complex I 24 kDa subunit family protein)
- ANIA_02916 (succinate dehydrogenase)
- ANIA_03467 (NADH dehydrogenase)
- ANIA_05969 (cytochrome b-c1 complex subunit 10)
- ANIA_07629 (NADH dehydrogenase)
- ANIA_00896 (CybS family protein)
- ANIA_05703 (NuoI/complex I 23 kDa subunit family protein)
- ANID_20008 (NADH-ubiquinone oxidoreductase subunit 4)
- ANIA_05597 (cytochrome b-c1 complex subunit 6 family protein)
- ANID_20005 (cytochrome b)
- ANIA_08793 (protein carC)
- ANIA_10553 (cytochrome c oxidase VIIc family protein)
- ANIA_08273 (ubiquinol--cytochrome-c reductase subunit 2)
